GO term: U12-type spliceosomal complex
Species: Mus musculus
Database: Gene Ontology annotations
Description: Any spliceosomal complex that forms during the splicing of a messenger RNA primary transcript to excise an intron; the series of U12-type spliceosomal complexes is involved in the splicing of the majority of introns that contain atypical AT-AC terminal dinucleotides, as well as other non-canonical introns. The entire splice site signal, not just the terminal dinucleotides, is involved in determining which spliceosome utilizes the site.
Identifier: GO:0005689
Synonyms: minor (U12-type) spliceosomal complex; minor spliceosomal complex
Parent terms: is a spliceosomal complex
Child terms with annotated genes: U12-type precatalytic spliceosome (35); U12-type catalytic step 2 spliceosome (42)
Aspect: cellular component
Evidence codes: IBA biological aspect of ancestor; IEA electronic annotation; IMP mutant phenotype; ISO sequence orthology; ISS sequence or structural similarity

Genes annotated directly (14):
- Dhx15 (DEAH-box helicase 15): part of, ISS; IEA; ISO
- Lsm7 (LSM7 homolog, U6 small nuclear RNA and mRNA degradation associated): part of, IBA
- Pdcd7 (programmed cell death 7): part of, ISS; IBA; ISO
- Rbm41 (RNA binding motif protein 41): part of, IBA
- Sf3b1 (splicing factor 3b, subunit 1): part of, IBA; ISO
- Sf3b2 (splicing factor 3b, subunit 2): part of, IBA; IEA; ISO
- Snrnp25 (small nuclear ribonucleoprotein 25 (U11/U12)): part of, ISS; IBA; ISO
- Snrpd1 (small nuclear ribonucleoprotein D1): part of, ISO
- Snrpe (small nuclear ribonucleoprotein E): part of, ISO
- Snrpf (small nuclear ribonucleoprotein polypeptide F): part of, ISO
- Snrpg (small nuclear ribonucleoprotein polypeptide G): part of, IBA; ISO
- Zcrb1 (zinc finger CCHC-type and RNA binding motif 1): part of, IEA; ISS; IBA; ISO
- Zrsr2 (zinc finger (CCCH type), RNA binding motif and serine/arginine rich 2): part of, ISS; ISO
- Zrsr2-ps1 (zinc finger (CCCH type), RNA binding motif and serine/arginine rich 2, pseudogene 1): part of, IMP PMID:29617656

Genes annotated directly: part of, IEA; ISO (10):
Snrpd3, Ybx1, Snrpb, Scnm1, Sf3b4, Snrpd2, Sf3b3, Phf5a, Sf3b5, Sf3b6

Genes annotated directly: part of, ISS; IBA; IEA; ISO (4):
Rnpc3, Zmat5, Snrnp35, Snrnp48

Further genes annotated to more specific terms (38):
Armc7 Bud13 Cdc5l Cdc5lrt8 Cdc5lrt9 Cenatac Cript Crnkl1 Cwc15 Cwc22 Cwc22rt3 Cwc27 Ddx23 Dhx16 Eftud2 Gpkow Plrg1 Ppil2 Prpf3 Prpf31 Prpf4 Prpf4b Prpf6 Prpf8 Rbm48
Rbmx2 Rnf113a1 Rnf113a2 Sart1 Snip1 Snrnp200 Snrnp40 Snu13 Snw1 Srrm1 Srrm2 Txnl4b Usp39
